Organism: Homo sapiens
Source: Harmonizome dataset DisGeNET Gene-Disease Associations
Set type: disease
Association: gene-disease associations curated from genetic association studies
Measurement: genetic association by data aggregation from genome-wide association and other genetic association studies

Genes (56):
ALDH3A2 BRD2 CYP11B1 LMNA ACD AIRE MCM4 CD63 PMP22 CXCL10 AKR1B1 MAGEB1 IFNL3 PROP1 NR1I3 NHS CBLIF ATP1A3 ESRRB DMD CYP11A1 IFNG SLC1A3 GNRHR ANOS1
SOCS3 ZMPSTE24 NR0B2 MC2R AMH CACNA1A LEP MRAP USP18 NR5A1 CHAT SLC2A1 IL1RAPL1 CTNNB1 GPT NR2F2 CTSB NR0B1 OTC MPZ IL1RAP HESX1 STAR GK POLE
ATP1A2 NNT PCSK1 POMC SERPINA4 ICAM1

Gene set: X-Linked Adrenal Hypoplasia
Link: https://www.disgenet.org/browser/0/1/0/C0342482
